# NOTO

Organism: Homo sapiens
Source: Harmonizome dataset JASPAR Predicted Human Transcription Factor Targets 2025
Set type: transcription factor
Association: target gene-transcription factor associations predicted using known transcription factor binding site motifs
Measurement: association by computational motif search

Genes (2042):
AKAP17A, H4C15, CST8, TUSC3, H3C7, COPS2, OR4K17, TAAR8, SCPPPQ1, PRR20E, DDI2, LIPI, OR4Q3, GABRA1, S1PR1, DOT1L, PP2D1, OR2L5, CD200R1, SLC5A12, OR8U1, ZFAND2B, OR4K5, ITGA10, CPA5,
FCRLB, PRPSAP2, OR5AL1, H2BC4, CPA4, PDK4, SPRYD4, OR8H2, API5, GPR141, GOLGA8N, CCDC172, HECA, RFPL4AL1, SLC15A5, DTHD1, KIF2B, GTPBP1, OR10K2, DUSP28, COL14A1, NIPSNAP3A, OR4M2B, PRR27, DORIP1,
OR4K2, OMD, CPNE2, NPVF, CDC14A, CLEC7A, RNASE9, ABCA10, OR8I2, ZNF728, PRR23D2, MMP12, OR10AG1, ANKEF1, OR8G1, CD163, PNKD, IFNE, MYH8, TMEM17, ICE1, DLC1, HTR3E, OR10K1, GOLGA1,
EVI5, ETFBKMT, RFPL4A, SMARCAD1, KLB, ZNF117, ERV3-1, MIPEP, ETFRF1, GABRG1, RIPOR1, FNDC7, MEF2C, OR5AR1, FRMPD4, ZRANB1, FGF12, SLC26A3, SLC38A1, OR2L13, DEFB107B, CYLC2, SFTA2, OR8K1, SNRPN,
OR2L2, ARHGEF26, RRAGB, PEX7, MOCS2, ZNF596, TRAFD1, RNLS, GRID2, KIAA0408, SRI, GYPE, GRWD1, RRH, OR10R2, TRIM6-TRIM34, ZC3HAV1, OR4K14, SLCO1B1, CLDN12, OR6C6, PCYOX1, RGS1, KLRF1, CUBN,
ARTN, MALRD1, LYPLAL1, SLC25A46, DDX60L, MYH4, CFAP126, LRRC69, ZPBP, OPN1MW3, AP1AR, MAGT1, OR2L8, GPRC6A, OR4E2, VDAC2, OR4P4, ACRV1, HAO1, PGC, IBSP, OR6N1, OR4C15, ATXN7L3B, TAX1BP1,
IGSF5, C1QTNF1, TMPRSS11F, ZMPSTE24, DEFB130A, OR8H3, SMTN, CMKLR2, DEFB114, TRIP4, PCLAF, MRPL48, DNAI7, TNPO1, OTOL1, OR10G7, LHX8, DEFB130B, LYG2, ALG10B, GOLGA8T, GOLGA8H, GOLGA8J, CXXC4, ZFHX4,
GPR52, FPR1, SCYL2, H4C7, DUXB, PDE8B, OR5L2, DMAC1, ETNK1, OR8S1, CLEC17A, L3MBTL1, UBA3, FABP2, ATP12A, EHF, MYH15, FGL1, IGSF6, NEO1, MSR1, KCNJ2, IMPG1, MYH1, WDR76,
SNX24, ENTHD1, FABP9, NME9, RBM33-DT, CD200R1L, LRRN3, FAABTP, OR4L1, UBN2, OR6C2, ZNF519, OR2G6, OR4C6, TMPRSS11D, TMED7-TICAM2, ANKUB1, SSU72L6, CCDC54, CTR9, COL28A1, CREB5, VSIG2, SOSTDC1, OR10A3,
STRADB, OR10G8, HRNR, GIMAP2, ACSS3, PM20D2, SLC9A4, GYS2, TRIM74, STX19, CR2, INPP1, MPG, GFRA1, TRPA1, OR2AP1, MAPRE2, SEMA3C, KLHL41, VCX3B, OR5AC2, OR8J2, ALG13, AGR3, LGALS9C,
NR2F2, DEFB112, PSMA7, OR4N4, FKBP14, OR52N4, CTAGE8, EPYC, TMPRSS11A, LURAP1L, RBM27, LECT2, FOLR2, TRIM49D2, ADAM20, OR2J3, UBE2E3, IDO2, SOAT1, ABCA6, CRB1, CEP128, MGAT4C, DEFB110, OR4N5,
MRPS35, OR5D18, VWA2, PCCB, CXCL10, SPAST, OR14L1, CCDC152, TAS2R10, ENAM, ROBO2, TMEM244, YY2, ZNF664, HEPACAM2, APOH, ZFP2, OR2G3, ANO5, KRT24, TRAK2, CNOT2, GPR21, ST8SIA5, KLHL15,
OR4Q2, H2BN1, OR1Q1, RGS18, OR56B4, ADH1A, GLMN, KRTAP20-2, CCDC175, MIURF, COG3, CDK10, KLRC4-KLRK1, CEP290, GDA, ZCCHC13, LEAP2, ADAM28, TGFBR1, TIPARP, DSCAM, ZNF280A, ZNF789, PCNX4, MNAT1,
MGA, SPATA9, OR4N4C, CHGA, KCTD6, PREX2, CXCL8, KCNMB3, AFF1, BAG2, RPS24, RNF10, TDRD15, DEFB113, NAALAD2, AICDA, SAMD9, TRPC7, GPHRA, OR52A1, OR6C65, SCN8A, SKA3, CFH, OR6C3,
LRRC37A2, PRMT1, CDK5RAP3, PPP1R2C, PPM1A, OR51F1, LY6G6F, FKBP7, FMN2, DCN, UPF1, LRRC39, FKBP9, METAP2, ZNF679, PHF24, VEGFD, MAGED4, PATE2, HNRNPA3, NUP214, GTF2H2C, CLCN5, GRIA1, VPS72,
CACNG8, FCER1A, APBB1IP, MINDY2, FOXC2, TRPM8, DLX1, GJE1, OR5L1, SPDYE8, CHCHD2, BRINP2, GMNC, GSTA1, GSTA2, LUZP2, GLIS3, ESM1, OR6Y1, FAM240A, ASB4, ABCB1, FYCO1, MPV17L, ZNF784,
UFM1, ADAMTS13, POLR1B, LYRM7, CRISP2, REXO2, POLM, SLC38A9, SLC13A1, PMEL, PCDHGB3, PCDHB12, SIN3A, HECTD2, FAM240B, ASB11, OR7A5, OR7C1, LRRC70, OR4F17, MFAP1, ELK4, CASP10, CNTNAP2, MS4A1,
TRIM40, ELMOD1, ERMP1, CATSPERB, OR2A1, OR5T3, OCLN, MARCHF9, ZBTB8A, OR4N2, LIX1, SLC11A2, BUB1B-PAK6, RMDN2, NDNF, TSPAN19, SULT1E1, LRRIQ1, GPA33, CRYAB, VANGL2, RNASE12, LAMA4, SCHIP1, DPP6,
ZNF536, TMEM225B, ZBBX, PITRM1, METTL2B, PFKM, PSKH2, OR2T10, ANO3, TARP, NDEL1, C6orf89, OSTN, GLYATL3, SEMA4B, CTNNB1, AKR1C1, SWT1, DMXL1, KLRC1, TAS2R39, OR56B2, XPOT, IGSF23, TRAPPC3L,
THADA, IL38, CR1, MRNIP, CRYGS, TRIM49C, DHRS9, GPR87, OR8B3, POLR1A, CSNK2A2IP, NANS, TRIM13, C8B, RNF125, TPBG, KRTAP22-1, PLN, HLA-DQB2, TMEM126A, OR5I1, CYP7A1, TSPAN33, OPN5, SEMG1,
SHROOM3, MYL7, ASMT, CD300E, TNFSF15, IFT22, GALNT18, OR9K2, CCR2, IQCJ, CLK4, GLRA2, MARCHF2, PCDHGA10, SERTAD4, RGS21, LDHB, TOR1AIP1, PCDHA10, PALMD, SCN3A, MFN1, CETN3, ZNF124, OR2L3,
XKR9, LACTB2, GSTA5, SDC2, MUC3B, VN1R5, SZT2, MED8, JAGN1, OR2T33, OR4D10, CRYBG1, DEFB105A, APOOL, CASP4, OOSP1, EQTN, DEFB119, SEC11C, ANKRD30B, SMARCA4, OR4F15, TMEM106B, IFT88, OR10H4,
SPINT4, MEI4, PRAMEF26, PCDHGA3, C3AR1, SLC22A7, OR5K2, AGAP4, RAC2, NMUR2, B4GALNT2, EIF4G1, ITFG1, OR5H6, TYRO3, NPFFR2, EYS, IL17F, RPL11, PBRM1, POSTN, SPTA1, ZNF91, OR9I1, IL33,
ZNF620, ZNF619, PCDHB14, CFHR3, NPIPB11, CERKL, SACS, KLRC4, CLRN3, KRTAP22-2, CABLES1, OR11H7, OR12D2, ZNF737, LY86, HYAL4, RPS27, SMR3B, SNRNP70, OPRPN, NEBL, CYLD, AGPAT5, PMF1-BGLAP, ABCC9,
PRKG1, MYPN, RFTN2, PM20D1, APOL3, OR52J3, CDK7, EED, COPS3, TARBP2, ZNF677, MBNL1, KRTAP6-2, COL4A2, HSD17B11, OR14A2, ZNF559, LITAFD, POLR3F, SUGCT, TBK1, GLB1L3, LMOD3, MIPOL1, ZFP30,
DTNA, COLEC10, CDC73, TRPC1, DPH2, MRPL54, IL33R, IL18R1, ACSM4, NRXN1, FCGR1A, RUBCNL, FIBIN, NNT, LPAR4, TRIM50, UGT2A2, DDIAS, KRT23, NKAPD1, USP43, TSPAN6, PCDHA6, GLCCI1, KRT26,
IL15, NEUROD6, SCML4, INPP4A, MRO, PFDN4, MANEA, LMO1, EPGN, PI3, CTLA4, LRIT3, CDH19, OR2A14, H3C13, CCDC83, RAB11A, SPATS2L, GABRR3, ISCU, GNG11, SNX7, DCTN6, KRTAP4-9, LOC100996750,
PTPRC, POLR3B, HSD17B12, IQCF5, PLGLB1, IL5, NECTIN3, STK31, OR1L4, TSFM, ZNF99, SLAMF7, DAND5, MON1B, KRT39, WDR11, ASB12, WDR54, OR5J2, CCL18, MYRFL, RAB27B, PCDHGA9, TMEM212, OR8A1,
PRAMEF9, ZBED6, ZC3H11A, DSG4, RAD54L, TBC1D13, TFEC, NME5, NCAM1, OSBPL9, RXFP2, NEDD1, DDAH1, MID2, DPY19L4, ERMN, IFNG, TMEM154, OR52P1, OR5T1, ADH6, ACSM2A, OR7D4, IL18RAP, SMIM35,
MFSD11, TMTC3, RPL36, PDHX, IFIT1, ZNF670, SELENOI, CNGB3, PLGLB2, KLRC2, PSKH1, SNTG1, TSLIG3B, POP5, CEACAM21, MRPL3, XIAP, RBL1, SPATA45, DYTN, NAPG, TRIM77, HEY2, HOXC4, OSBPL10,
KCNJ16, GNAT3, OTOR, TAFA4, DRD3, PDZD2, GRHL2, MYO7B, DAZL, RAB25, CRB3, IL12B, SHOC2, ZNF2, DYNC2H1, CCDC38, GP6, GPR160, BMERB1, ANKFN1, MBNL2, ARHGEF18, FUNDC2, CISD1, TMC1,
TTC8, OR13C5, IGFL2, SUMF1, IQCF1, TMEM156, SCG3, OR4K13, PLAAT2, SEC61A1, FAM47C, OR6P1, B3GALT1, PCDHA1, ZNF160, HEPH, FANCD2, DYRK1A, OR13C2, OR5A2, RMDN1, CPNE3, ZACN, PXDNL, TMPRSS15,
GALNT15, ZNF892, OR5D16, MOGAT1, RPA3, RBBP6, TRIM51G, HOXA2, LGSN, GOLGA8B, NWD1, NREP, SPRR1A, LUM, DPP10, UFC1, NUP205, ARHGEF33, OR4M1, LCE3C, CPM, OR10G9, PCDHB4, TRMU, FKTN,
ADH1B, PBOV1, ARHGEF7, GPR22, PSMC2, H2AC11, PRP4K, SLC25A44, OR4C16, SENP6, CRISPLD1, NFATC2IP, MDM4, SYK, PARP15, VCL, ZFC3H1, KIAA0825, SLF1, DPPA4, MSS51, CYP3A7-CYP3A51P, ADGRL2, ZC3HC1, ZNF263,
OR51B6, SGSM1, FGB, CRIPT, BDNF, PCDHGC3, TRIM60, WDR26, IFNA1, OR9G4, KLC3, TANK, GTF2IRD1, HLA-E, SLC3A1, CEP85, NFIA, EVI2A, CCDC144A, OR5M1, LY6G6F-LY6G6D, FASLG, TOX4, CALM1, TMEM207,
GABPA, DNAJC12, POU2AF2, COASY, PLPP6, CCL25, P2RY8, OTX1, RIC8B, AMBN, RNF185, KAT8, NLGN3, PCDHB7, YAP1, ANXA9, TMPRSS11B, CARD6, RBM14-RBM4, EBPL, SCO1, ZMAT4, IMMP1L, PTP4A1, CSN1S1,
TAAR9, IFNAR1, CDKL4, SAMD9L, DBF4B, TNFRSF11B, SERPINC1, FAM216B, TBR1, DUSP12, PLXNC1, DLAT, FANCC, PIN4, UNCX, CLPSL1, CAPN7, SLCO1B3, ILDR2, MAEL, ZFP37, LCE1F, GGA1, SMR3A, CMC2,
BCAS4, NUP133, CXCL11, GRAMD2B, ZBED3, GABRG2, SNX12, OR1C1, ZSCAN30, CLDN14, CHIC1, KRT222, TTC36, ADAD1, SNX2, CLTC, SLC35G1, TPX2, FERMT3, ZNF879, RNASEL, TBL1X, LEKR1, TMEM252, IL31RA,
SNU13, OR13G1, HESX1, REPIN1, SALL4, ZKSCAN3, TLR10, OR51T1, GSPT2, VIM, NUBP2, PRKCH, TOGARAM2, SMC4, CSDC2, MGST1, SLC10A7, TRIM48, GNAO1, FAM221A, MRPS30, TCIM, GJA8, PTPRQ, OR7C2,
TRIM64, ASB14, FAM47E-STBD1, HERC5, ABRACL, NR3C1, KRTAP15-1, DEFB103A, ZNF410, ADAM2, TMPO, ECM2, PARP1, ERMARD, IL17RD, ABCA9, DYNLT2, KRTAP2-2, PCDH10, LAPTM4A, OR13A1, RBMX, WDCP, KRTAP21-2, SAYSD1,
RNF133, OR4S2, TMPRSS3, BAZ1A, BMP10, FLACC1, ACSF3, MSGN1, PITPNC1, CELA2B, MMP10, SERF1A, SERF1B, NEU3, RNF20, PGAP4, NUP155, RGPD2, ADPRM, B3GNT4, AK5, GFRAL, GUCY2D, OR2T11, OR5F1,
ZNF195, CCNG1, CFAP73, ERC2, TNFAIP3, OR10G3, OR13C4, IMP4, CCDC116, OTP, HLA-DMB, BMPER, ALMS1, NOX3, GULP1, PRKG2, FLG2, CENPF, ADH7, TRPS1, S100G, OR2D3, THEM4, GALNT17, MTG1,
ZNF267, MSL3B, OR5D3, PAK4, EVA1A, MANBAL, MACC1, DDX27, RYR1, RPS8, SPATA13, METTL2A, RNASE7, CCL15, PTPRZ1, DNAJB4, H2AP, OR5H15, IFT54, PCDHGA7, RASSF6, BRD3OS, OR7G2, PCNX1, GNE,
HTN3, COL4A6, COL4A5, AP5M1, MTR, DCTN3, RBMXL2, MAGOHB, MRFAP1L1, MYCN, KLHL5, RCC1, NDST4, SLC9A9, SLC12A5, EFCAB11, TDP1, FUT5, NDUFAF5, EYA4, CMTR2, LBX1, ZNF524, GALNT5, SPINK14,
SSU72L5, AAR2, IMPG2, GAR1, POU1F1, CTAGE15, SACK1B, CD2AP, OR14J1, PCGF6, NKAPL, DNM3, GJA9, CYRIA, STARD3NL, NDUFA8, CACYBP, TAS2R3, ITGAV, SLMAP, TMC5, MPP2, CSRP3, INO80B, CAV2,
TRIM51, ROCK2, PTHLH, PCDHGA5, KCTD20, NPAT, PXT1, PIGT, STS, ERVV-1, RPS6KB1, USP30, TUBD1, DEFB109B, FANCB, OR6K6, MOSPD2, RTRAF, LINC02610, KIAA1586, CENPVL1, SLC39A12, TMEM218, TGFB1I1, FAM177B,
ACOT1, OR6N2, SLC35F4, RPTN, TCEANC, RAP1B, TRIM42, TM4SF4, PATE4, DENR, TBC1D8B, CHGB, SAXO1, RRAGA, TMPRSS4, HSPB3, ZNF738, TPTE, FETUB, GCG, MPHOSPH8, AOC2, ARPP21, SEMA3E, UGT1A4,
NUP107, SLC27A2, PPID, TIRAP, MEP1A, SORBS2, BPIFB6, PABPC5, CNBD1, A1CF, MC2R, OR10A4, ATP11C, SPATA31F1, ANKS1A, TAF11, EXOSC10, PPIG, OR13D1, COX15, FMO3, PMEPA1, ZNF444, RAPGEF3, BCS1L,
ERCC1, TMEM176B, ZNF585A, HGD, TDRKH, OAZ3, SHLD1, ITPRID1, APH1B, PLCL1, SNCAIP, CT55, SCG2, EVI2B, OR8J3, HLA-B, MAB21L2, CD101, CLEC2D, ASPN, CCZ1B, DPYD, OR4K1, FIGN, BEST3,
ABCC10, SGF29, BLK, GLYAT, DCBLD1, AMTN, PRXL2A, EMB, FSTL5, EIF4H, TRHR, CLCA2, EML6, HADHB, CDIN1, OR2T12, DNAJC8, FDCSP, FABP12, TFAP2B, DBR1, OR9Q2, ABCA5, VAPB, SLITRK4,
ZCRB1, TENT2, STAT2, FUT2, GLRB, FBXO45, CPLX4, ZNF107, CORT, LCMT1, PAPOLG, HJV, OR6C68, TCERG1, COX6C, PAMR1, BCAS2, PCDHA5, MSX2, ZNF816-ZNF321P, ZNF816, LRRTM3, INO80C, TFAP2D, GOLGA8Q,
APOL6, SETD1B, KRTAP4-4, LMNTD1, FKBP6, RTL8C, DNA2, OR5H2, P2RY12, KRTAP19-5, ACAD10, MTFP1, RIPK2, PRODH2, KRTAP19-3, RAB44, PCDHB11, TBX6, PLA2G4A, RBM46, CDC42EP3, GZMH, ADAMTS19, MRPL19, TEK,
NFATC4, COX7A2L, LGALS3, FFAR4, UGT1A3, BDH1, MAP3K11, ACY3, EIF5, MED7, SLC22A14, KLF5, IFIT5, CCR6, H3-7, KLRB1, TMEM106A, OR2A25, OR14C36, ASB15, PRRC2C, FBXO16, XIRP2, IL20RB, PIK3C2G,
ANGPTL3, SNAI2, CRISP3, FAM24A, CARD18, IL12RB2, DTX4, HAO2, TAFA2, AGR2, TRPC5OS, B3GLCT, TUBB6, AP1M1, RALGAPB, ANTXRL, MROH2B, GFM2, NSA2, SPATA7, KCTD4, PRC1, NEUROD1, FAM216A, EPC1,
FMNL1, OR51M1, OR5M3, FAM47B, NSG1, STAC, SPRR2E, SQOR, PHOX2B, ZIM3, MRPL47, PCED1B, GYPB, FAR1, TRIM22, NBPF19, PCDHGB2, PCDHGA12, MARCKS, FMO4, FOSB, FCRL5, CHRFAM7A, HIF1AN, PLPPR5,
KLF7, ALOX15B, UBR3, PBX1, NPIPA5, OR51L1, OR2A7, CBLN2, ATG7, CYP2C8, TEX50, SEMA6A, MSRB3, LRIF1, CCDC159, TAF7, BPIFA3, BTNL2, DKK2, KNSTRN, RAB43, ARHGAP24, CFAP65, TNRC18, BMP4,
SERPING1, CRYGC, YIPF4, RFPL1, MMP1, OR52B6, CPHXL, ALG14, MYO16, ENPP4, PIK3C3, ZNF480, DGKB, PLEKHF2, JAM3, SP140, KRTAP4-8, CD83, THSD1, MYO1A, RASSF3, VPS26A, TSGA13, NSMCE1, CDC37L1,
SLITRK5, AADAC, SNX10, AARSD1, REG3A, CYP2C19, AMACR, HTR3B, SLC19A2, TCEAL4, COL10A1, CDCA4, RPE65, ATG10, GEMIN8, SGMS2, ANGPT2, CLDN18, KDM3A, TRIML2, SFT2D2, SPATA6L, KMT5C, OVCH2, GET1,
LDB2, KLHL12, IL18, ZNF445, NPL, USP18, PPP1R36, LLPH, MSTN, CP, PTPN22, SGK3, CEPT1, DRAM2, SEZ6, SERPINA7, PROC, TAAR1, PCYT1B, PAPPA2, OCRL, TMEM167B, HBZ, ARHGAP33, CHAMP1,
GASK1A, SSR3, ARL2BP, CCDC7, ZNF212, G6PC2, CRY2, AIG1, BCAP29, SUN2, DNAL4, EXT2, OR5W2, PCDHGA6, OBI1, LCOR, UGT1A5, CCDC196, GIMAP6, KCNH7, NEUROD4, OR2F1, OR5T2, LACTB, NCK2,
NCF2, FTO, RYBP, CST9L, IL9, BAALC, GBP2, FZD6, LPGAT1, OR10P1, OR2M2, FBN2, TBX5, ALDH8A1, ANKRD34C, CLCA4, DEFB106A, CD163L1, OR2M3, ICOS, OR3A2, OR1R1, HFE, PIH1D2, TGM3,
GABRR2, CACNA1D, TTC39C, CLEC3B, CSDE1, KRTAP27-1, B4GALT3, OR4A16, KANSL3, FER1L5, LRRC37A3, ZC2HC1B, CENPC, PPP2R1A, PDCD6IP, SMIM18, ARID1B, EPB41L1, ZNF417, BROX, GLRX2, MAGED2, SS18L2, KLHL28, GALNTL6,
SLITRK1, GDAP1, POLR3G, MRPL50, BTN3A3, PPP1R16B, PPFIBP1, MALT1, SRSF8, COPS5, TMEM139, OR2M4, RND3, MPP4, B3GNT6, PEX19, BTLA, KLRK1, GMEB1, CDC6, BBS2, FZR1, RAPGEF2, KRTAP13-1, CEP41,
PCDHB3, LMO2, CD46, TSPAN13, FBXO38, HSD3B2, CNOT12, IL23R, TRPC6, PAG1, INVS, PCDHGA2, VPS45, RAD50, UPB1, UGT2A1, CCN5, FAM174A, ZNF681, WFDC3, SEC24C, DNTTIP1, TAS2R9, FAM174B, SH3YL1,
MAGEA8, MPZL3, CDC42SE2, FOXO4, TEKT3, WFDC6, OR52E4, PHF3, OR10Z1, NLRP1, TMEM165, UQCRHL, PYROXD1, COL6A5, CNKSR2, ZNF676, MSH5, STX11, KRTAP1-4, ERICH6B, FASTKD1, VWA5A, PLSCR3, RDH13, GALM,
NDST1, MIA, RAB3C, H2AC4, RPL10A, VDAC3, IARS1, MKRN2OS, REG1B, CTXN2, FAM135A, PIBF1, CREB3L1, OOSP4B, LRRC28, UBASH3B, UBE2NL, KIR2DS4, IFITM3, TNMD, GORASP2, SUMO4, TNNC1, VMA21, ZKSCAN2,
GMNN, CTC1, SLC14A1, PFAS, SGPP2, GUCA1C, COQ10B, ZC3H11B, TXLNA, SATB2, FXR1, PLK4, NLRP11, TDO2, GPSM2, ZNF830, TTC23, SMIM19, MAPKAPK2, DYNC2LI1, OR4K15, CASQ2, CENPW, STEAP2, OR11H4,
UTS2, CASP8, IQCJ-SCHIP1, ARL13A, CST7, NUDCD1, ZNF235, NPIPB12, HTN1, DNASE1L3, MTIF2, CCDC146, LARS2, SRPK2, NCR1, NOAZFP, ANKRD36, TSACC, JCHAIN, TM4SF20, ARL14EPL, RADX, ATP6V0D2, GORAB, CYSLTR1,
DTWD2, HADH, PTN, ANKAR, CHURC1-FNTB, DSG1, UCHL1, SENP2, MAN1C1, DOP1A, ATXN3L, FSHR, WDR3, GP2, POT1, KCTD5, GABRA2, DEPTOR, FPGT-TNNI3K, TECPR2, DHRS7B, FBXL15, SMPDL3B, FIG4, CINP,
DDX60, CHCHD1, RPAIN, IRAK2, TMEM144, ARMCX3, MBOAT4, HYLS1, ANXA1, ZNF583, OR1L3, PROX1, NOX5, POC5, TYR, SMNDC1, EXOSC2, CHURC1, CD36, UTP6, TMEM14B, ZNF546, GCM1, RRN3, SLC22A8,
FCRLA, HHAT, ZNF551, MNS1, PLIN4, SPSB1, STIL, CNOT8, MAT2B, RDH12, AGTR2, NTRK2, PRB3, GARIN1A, LRAT, CCDC22, CSTF3, SDCBP, ZNF608, H2AC25, OR7E24, MAP1LC3C, FOSL2, EFHC2, KHDRBS2,
MUC21, PA2G4, INSL5, CD1E, NAXE, BPY2C, CENPO, PRRG4, CYLC1, SRRM2, PRAMEF14, CAPN11, FOXN3, ZNF485, MS4A4A, G6PC3, RNF212B, RWDD2A, NBAS, IL17B, C8A, CD274, ATOH1, MACROD2, IL36RN,
GALNT3, OR1A2, JAK2, DNAJC21, NUTM2G, KRT28, OR5P2, NAP1L2, JMY, CFAP54, C1S, LARP4, GPHB5, PCDHB1, DMGDH, ENPEP, OR52H1, PLCXD3, ADPRH, PIP5K1A, ANKRD42-DT, ZNF821, NPM1, OXR1, SSU72L3,
VWA8, METTL21C, MEPE, TRNAU1AP, TCP11X2, SEC22A, RFC3, PALS2, RABGAP1, IFNA8, C1QTNF7, CYP2C9, GSTO1, CSTL1, CNTF, ZNF514, DCT, AKR1E2, AGXT, SLC25A24, DSG2, PNLIPRP1, EBLN1, PRR5L, OR56B1,
GSTM3, TEX13D, MTCH2, UTP14C, KRTAP9-7, ATF7IP, KCNJ15, SCGB2A2, AK9, ADH5, OSBP2, MARCHF6, BUB1, HNRNPM, HSD17B2, CLDN4, ARL8B, SSX2, DEFB132, PRPS1L1, ABCC12, RGS3, CLEC2A, TPH2, PCDHB9,
CUL5, SAMSN1, TPD52L1, ZNF268, LDHC, PGBD1, ATP5PB, CFAP299, ATL1, PHF11, ARK2C, SERPIND1, NPIPB13, RSPH9, AMER3, SPINK5, CLVS1, NAMPT, NUBPL, FTCDNL1, CA1, FASN, MCM8, SDSL, STEAP4,
RGPD1, PRKCI, BICRA, PBLD, ACOT6, SAA2, MXD1, RUNX1, EAPP, CFI, ODAM, EGF, OR9H1, KLK11, SLC38A3, CRISP1, GALNT1, CORO1A, HORMAD2, ACP5, PPM1B, ATP5F1D, ZG16, SLC35F3, KCTD14,
ZGLP1, PAICS, TOM1, HNRNPCL4, ITSN1, CASP7, SPACA7, STX8, PLAUR, CFAP52, DMTF1, PRAMEF15, SSUH2, EEF1AKMT4-ECE2, SPATA17, OR4F29, CYSLTR2, SSX7, OR4F16, PGLYRP2, CAPZA1, CLDN10, SENP8, MRPL57, OR6C76,
GGA2, CUZD1, RPS23, LGALS9, COX10, EHD2, LCLAT1, MRPL45, ETAA1, ITGA1, PELO, HPGDS, SREK1, EOMES, SUN3, IFRD1, MRLN, OTOGL, ZNF766, SLC44A2, CACNB2, TAF6L, BPHL, RHAG, AURKC,
SYT4, ARL4D, MEI1, AOC1, DHX40, LMNB1, EFR3A, CIMIP4, LHFPL1, SLC39A13, RBMS3, GPM6A, ZNF658, ACTR3B, TPCN1, CAMLG, PCBP4, STT3A, NUP85, CCDC9, TRRAP, MAPK15, ZFYVE19, DHTKD1, SLC28A2,
ARHGEF15, CMTM7, TATDN2, MTMR14, PCCA, DRC10, F13B, PPIP5K2, PRPF18, TMEM74, GIN1, OR2K2, CDR2L, OR1J2, IDO1, MPZL1, DEFB126, CYTIP, GPC6, EPB41L5, DAB2, SGCD, MAGEB3, GLCE, CLDN24,
COPS4, ZFYVE16, SPSB2, LIPG, TCHHL1, SLC19A3, TRAT1, APOBEC1, CAB39, ZC2HC1A, LRFN3, PELI2, ZNF674, WASF2, POU3F4, DLGAP5, ZP4

Link: https://ncbi.nlm.nih.gov/gene/344022
